Organism: Homo sapiens
Source: SMPDB, Enrichment Map gene sets

Genes (5):
ACMSD, ALDH8A1, DHTKD1, DLD, DLST

Pathway: 2-Amino-3-Carboxymuconate Semialdehyde Degradation
Identifier: SMP0121131
